Panel: Genetic Epilepsy
Organism: Homo sapiens
Source: PanelApp Australia gene panels (green: diagnostic grade; amber: borderline; red: low evidence) (part 5 of 5)
This panel was used by the Australian Genomics Epilepsy Flagship and is a consensus panel used and maintained by VCGS and RMH. This panel has been compared with the Genomics England Genetic Epilepsy panel and all discrepancies have been resolved, with reciprocal reviews provided to Genomics England, Feb 2020. The panel includes genes causing syndromic and metabolic conditions where epilepsy is a prominent and/or common feature. If clinical features suggestive of a metabolic or other multi-system disorder are present, we recommend also applying the other clinically relevant panels (e.g. mitochondrial). This is a consensus panel for the Gene-STEPs study (International Precision Child Health Partnership).
Parent terms: is a Neurology and neurodevelopmental disorders

Genes on the panel, continued:
- GABRG2: green, (monoallelic; Epileptic encephalopathy, early infantile, 74 618396; Epilepsy, generalized, with febrile seizures plus, type 3 607681) PMID:11326274 PMID:11326275
- GPT2: green, (biallelic; Neurodevelopmental disorder with microcephaly and spastic paraplegia, MIM# 616281) PMID:27601654 PMID:25758935
- PANK2: red, (biallelic; Neurodegeneration with brain iron accumulation 1 MIM#234200) PMID:27303611 PMID:18462962
- PIGS: green, (biallelic; Glycosylphosphatidylinositol biosynthesis defect 18	618143) PMID:30269814
- PMM2: green, (biallelic; Congenital disorder of glycosylation, type Ia (MIM#212065); Hyperinsulinaemic Hypoglycaemia and Polycystic Kidney Disease (HIPKD), MONDO:0020642, PMM2-related) PMID:28108845 PMID:28373276
- EARS2 (glutamyl-tRNA synthetase 2, mitochondrial): green, (biallelic; Leigh syndrome MONDO:0009723; Combined oxidative phosphorylation deficiency 12 MIM#614924) PMID:22492562 PMID:23008233
- GOT2: green, (biallelic; Epileptic encephalopathy, early infantile, 82, MIM#	618721) PMID:31422819
- ATP7A (ATPase copper transporting alpha): green, (x-linked; Menkes disease MIM#309400)
- NSF (N-ethylmaleimide sensitive factor, vesicle fusing ATPase): green, (monoallelic; Developmental and epileptic encephalopathy 96, MIM# 619340; Seizures) PMID:31675180
- SLC6A19: green, (biallelic; Hartnup disorder, MIM# 234500)
- GTPBP2: green, (biallelic; Jaberi-Elahi syndrome, MIM#617988) PMID:26675814 PMID:29449720
- GRIK2: green, (both monoallelic and biallelic; Intellectual developmental disorder, autosomal recessive 6 MIM#611092; Neurodevelopmental disorder with impaired language and ataxia and with or without seizure) PMID:34375587 PMID:17847003
- CNTNAP2: green, (biallelic; Cortical dysplasia-focal epilepsy syndrome, MIM# 610042) PMID:16571880 PMID:19896112
- SMARCA2: green, (monoallelic; Nicolaides-Baraitser syndrome, MIM# 601358) PMID:22366787 PMID:22426308
- CHRNA2: green, (monoallelic; Epilepsy, nocturnal frontal lobe, type 4 MIM#610353) PMID:16826524 PMID:25770198
- RXYLT1: red, (biallelic; Muscular dystrophy-dystroglycanopathy (congenital with brain and eye anomalies), type A, 10 MIM#615041)
- SLC9A6: green, (x-linked; Mental retardation, X-linked syndromic, Christianson type, MIM# 300243; MONDO:0010278) PMID:18342287 PMID:19377476
- WNK3: green, (x-linked; Prieto syndrome, MIM# 309610) PMID:35678782
- SNIP1: amber, (biallelic; Psychomotor retardation, epilepsy, and craniofacial dysmorphism, 614501) PMID:22279524 PMID:34570759
- FKRP: amber, (biallelic; Muscular dystrophy-dystroglycanopathy (congenital with brain and eye anomalies), type A, 5, MIM#613153)
- SUCLA2: green, (biallelic; Mitochondrial DNA depletion syndrome 5 (encephalomyopathic with or without methylmalonic aciduria), MIM# 612073, MONDO:0012791) PMID:15877282 PMID:17287286
- KICS2: green, (biallelic; Intellectual developmental disorder, autosomal recessive 83, MIM# 621100)
- FOXG1: green, (monoallelic; Rett syndrome, congenital variant, MIM# 613454) PMID:18571142 PMID:30842224
- KCNMA1: green, (both monoallelic and biallelic; Paroxysmal nonkinesigenic dyskinesia, 3, with or without generalized epilepsy, MIM# 609446; Cerebellar atrophy, developmental delay, and seizures, MIM# 617643) PMID:15937479 PMID:26195193
- MED12: green, (x-linked; Ohdo syndrome, X-linked MIM#300895; Lujan-Fryns syndrome MIM#309520) PMID:33244166 PMID:32174975
- ATRX: green, (x-linked; ATR-X-related syndrome MONDO:0016980)
- AJAP1: green, (monoallelic; neurodevelopmental disorder, MONDO:0700092, AJAP1-related) PMID:38985877
- NDUFS7: amber, (biallelic; Leigh syndrome, MIM#256000) PMID:17604671 PMID:17275378
- EED: red, (monoallelic; Cohen-Gibson syndrome, MIM# 617561)
- MT-TC: amber, (mitochondrial; Mitochondrial disease (MONDO:0044970), MT-TC-related) PMID:8829635 PMID:9185178
- SMARCA4 (SWI/SNF related BAF chromatin remodeling complex subunit ATPase 4): red, (monoallelic; Refractory seizures) PMID:33333793
- OSGEP: green, (biallelic; Galloway-Mowat syndrome 3, MIM#617729) PMID:33333793
- VPS4A: green, (monoallelic; CIMDAG syndrome MIM# 619273) PMID:33186543 PMID:33186545
- CIC: green, (monoallelic; Mental retardation, autosomal dominant 45, MIM# 617600) PMID:28288114
- TANGO2: green, (biallelic; Metabolic encephalomyopathic crises recurrent with rhabdomyolysis cardiac arrhythmias and neurodegeneration, 616878) PMID:26805782 PMID:30245509
- RALGAPB: amber, (monoallelic; Neurodevelopmental disorders, autism)
- PEX10: green, (biallelic; Peroxisome biogenesis disorder 6A (Zellweger),  MIM#614870) PMID:32069232
- FBXL4: green, (biallelic; Mitochondrial DNA depletion syndrome 13 (encephalomyopathic type) MIM#615471) PMID:28940506
- CAMK2D (calcium/calmodulin dependent protein kinase II delta): amber, (monoallelic; Neurodevelopmental disorder (MONDO#0700092), CAMK2D-related) PMID:38272033
- ATP1A2: green, (monoallelic; Developmental and epileptic encephalopathy 98, MIM# 619605) PMID:33880529
- SLC6A8: green, (x-linked; Cerebral creatine deficiency syndrome 1, MIM# 300352) PMID:27604308 PMID:16738945
- RFT1: green, (biallelic; Congenital disorder of glycosylation, type In, MIM# 612015; RFT1-CDG, MONDO:0012783) PMID:18313027 PMID:19701946
- PTEN: green, (monoallelic; Cowden syndrome 1, MIM#158350) PMID:9832032 PMID:29033429
- BCKDK: green, (biallelic; Branched-chain keto acid dehydrogenase kinase deficiency	MIM#614923)
- CAMSAP1: green, (biallelic; Cortical dysplasia, complex, with other brain malformations 12, MIM# 620316) PMID:36283405
- ARG1: green, (biallelic; Argininemia, 207800) PMID:2365823 PMID:29726057
- RNF2: green, (monoallelic; Lou-Schoch-Yamamoto syndrome , MIM#619460; epilepsy) PMID:33864376 PMID:40831499
- PGAP2: amber, (biallelic; Hyperphosphatasia with mental retardation syndrome 3, MIM# 614207, MONDO:0013628) PMID:23561846 PMID:23561847
- SETD1A: green, (monoallelic; Epilepsy, early-onset, with or without developmental delay, MIM# 618832; Neurodevelopmental disorder with speech impairment and dysmorphic facies, MIM# 619056) PMID:31197650 PMID:32346159
- TK2: green, (biallelic; Mitochondrial DNA depletion syndrome 2 (myopathic type), MIM#609560; Progressive external ophthalmoplegia with mitochondrial DNA deletions, autosomal recessive ) PMID:25446393 PMID:16504786
- BLTP1: green, (biallelic; lkuraya-Kucinskas syndrome, MIM# 617822) PMID:29290337 PMID:30906834
- SETD5: green, (monoallelic; Intellectual disability, autosomal dominant 23 (MIM # 615761)) PMID:29484850
- KMT2E: green, (monoallelic; O'Donnell-Luria-Rodan syndrome, MIM# 618512; Intellectual disability) PMID:31079897
- SHANK3: green, (monoallelic; Phelan-McDermid syndrome MIM#606232)
- HNRNPR: green, (monoallelic; Neurodevelopmental disorder with dysmorphic facies and skeletal and brain abnormalities, MIM# 620073) PMID:26795593 PMID:31079900
- SNW1: green, (monoallelic; Neurodevelopmental disorder (MONDO:0700092), SNW1-related) PMID:40608414
- GABRA2: green, (monoallelic; Epileptic encephalopathy, early infantile, 78, MIM#	618557) PMID:29961870 PMID:31032849
- MT-CO2: green, (mitochondrial; Mitochondrial respiratory chain complex deficiency, MONDO:0000066, MT-CO2-related) PMID:34325999 PMID:30315213
- GRIA2: green, (monoallelic; Intellectual disability; autism) PMID:31300657
- RERE: green, (monoallelic; Neurodevelopmental disorder with or without anomalies of the brain, eye, or heart, MIM# 616975) PMID:30896913 PMID:27087320
- ALG12: red, (biallelic; CONGENITAL DISORDER OF GLYCOSYLATION, TYPE Ig; OMIM: 607144)
- DDX3X: green, (x-linked; Intellectual developmental disorder, X-linked, syndrome, Snijders Blok type MIM# 300958) PMID:30266093 PMID:26235985
- NARS1: green, (both monoallelic and biallelic; Neurodevelopmental disorder with microcephaly, impaired language, and gait abnormalities (NEDMILG), MIM#619091; Neurodevelopmental disorder with microcephaly, i) PMID:32738225
- PIGF (phosphatidylinositol glycan anchor biosynthesis class F): red, (biallelic; Onychodystrophy, osteodystrophy, impaired intellectual development, and seizures syndrome, MIM#619356) PMID:33386993
- PRIMA1: red, (biallelic; Frontal Lobe Epilepsy MONDO:0002612)
- GRIA4: green, (monoallelic; Neurodevelopmental disorder with or without seizures and gait abnormalities MIM#617864) PMID:35518358 PMID:29220673
- SYNGAP1: green, (monoallelic; Intellectual disability, autosomal dominant 5, MIM # 612621) PMID:26079862
- NAA10: green, (x-linked; NAA10-related syndrome MONDO:0100124) PMID:11426460 PMID:29957440
- NRXN1 (neurexin 1): green, (both monoallelic and biallelic (but biallelic mutations cause a more severe disease form); Pitt-Hopkins-like syndrome 2 - MIM#614325; Complex neurodevelopmental disorder, MONDO:0100038, NRXN1-related) PMID:25486015 PMID:19896112
- ATG2A: red, (biallelic; complex neurodevelopmental disorder, ATG2A-related - MONDO:0100038) PMID:40631414
- RNU6ATAC: green, (biallelic; Mendez-Johnson immunoneurologic syndrome, MIM# 621585) PMID:41808409 PMID:40975062
- SLC35A2: green, (x-linked; Congenital disorder of glycosylation, type IIm (MIM #300896) 30817854; Mild malformation of cortical development with oligodendroglial hyperplasia in epilepsy () PMID:23561849 PMID:24115232
- UBR7 (ubiquitin protein ligase E3 component n-recognin 7): green, (biallelic; Li-Campeau syndrome, MIM# 619189; Intellectual disability) PMID:33340455
- BPTF: green, (monoallelic; Neurodevelopmental disorder with dysmorphic facies and distal limb anomalies AD, MIM#617755) PMID:33522091 PMID:28942966
- KCNA1: green, (monoallelic; Epilepsy; seizures)
- ITPA: green, (biallelic; Developmental and epileptic encephalopathy 35, MIM# 616647) PMID:26224535 PMID:19498443
- SLC6A1: green, (monoallelic; Myoclonic-atonic epilepsy, MIM#616421) PMID:29315614
- THG1L: amber, (biallelic; Spinocerebellar ataxia, autosomal recessive 28 - 618800; Epilepsy) PMID:33682303
- KMT2D: green, (monoallelic; Kabuki syndrome 1	MIM#147920) PMID:33552639 PMID:28404210
- CACNA1E: green, (monoallelic; Epileptic encephalopathy, early infantile, 69, MIM#618285) PMID:30343943
- IFIH1: green, (monoallelic; Aicardi-Goutieres syndrome 7, MIM#615846) PMID:24686847 PMID:34185153
- BICD2: amber, (both monoallelic and biallelic (but biallelic mutations cause a more severe disease form); Neurodevelopmental disorder, BICD2-related (MONDO#0700092))
- FLVCR1: green, (biallelic; neurodevelopmental disorder MONDO:0700092, FLVCR1-related) PMID:39306721
- TUBB2A: green, (monoallelic; Cortical dysplasia, complex, with other brain malformations 5, MIM#615763) PMID:24702957 PMID:25326637
- NSD1: green, (monoallelic; Sotos syndrome 1 (MIM#117550), AD) PMID:16010675 PMID:15942875
- DNAH14: red, (biallelic; Neurodevelopmental disorder (MONDO#0700092), DNAH14-related)
- LNPK: green, (biallelic; Neurodevelopmental disorder with epilepsy and hypoplasia of the corpus callosum, MIM# 618090) PMID:30032983
- MAP1B: green, (monoallelic; Intellectual disability; seizures) PMID:33772511
- MCM3AP (minichromosome maintenance complex component 3 associated protein): red, (biallelic; Peripheral neuropathy, autosomal recessive, with or without impaired intellectual development (MIM#618124)) PMID:32202298
- DHRS9: amber, (biallelic; Genetic epilepsy, MONDO:0100575, DHRS9) PMID:40945732 PMID:32752300
- TRIO: green, (monoallelic; Intellectual developmental disorder, autosomal dominant 44, with microcephaly MIM#617061; Intellectual developmental disorder, autosomal dominant 63, with macro)
- TSC2: green, (monoallelic; Tuberous sclerosis 2, MIM# 613254)
- PNPO: green, (biallelic; Pyridoxamine 5'-phosphate oxidase deficiency, MIM# 610090) PMID:34769443 PMID:33981986
- RAB11B: green, (monoallelic; Neurodevelopmental disorder with ataxic gait, absent speech, and decreased cortical white matter 617807) PMID:29106825
- SAMD12: green, (both monoallelic and biallelic (but biallelic mutations cause a more severe disease form); Epilepsy, familial adult myoclonic, 1, MIM# 601068) PMID:30194086 PMID:29507423
- MDH1: amber, (biallelic; epilepsy; microcephaly) PMID:31538237
- NDE1: green, (biallelic; Microcephaly with lissencephaly and/or hydranencephaly, MONDO:0700116) PMID:30637988
- HPRT1 (hypoxanthine phosphoribosyltransferase 1): amber, (x-linked; Lesch-Nyhan syndrome) PMID:27858372
- ALKBH8: green, (biallelic; Intellectual developmental disorder, autosomal recessive 71, MIM#	618504) PMID:31079898
- HTRA2: green, (biallelic; 3-methylglutaconic aciduria, type VIII, MIM# 617248) PMID:27208207 PMID:27696117
- CHD5: green, (monoallelic; Intellectual disability; Epilepsy) PMID:33944996
- CYP27A1: green, (biallelic; Cerebrotendinous xanthomatosis MIM#213700; Disorders of bile acid biosynthesis) PMID:20301583
- PAX6: amber, (monoallelic; Aniridia (MIM#106210)) PMID:34200146 PMID:17417613
- ODC1: red, (monoallelic; Bachmann-Bupp syndrome	619075) PMID:30475435 PMID:30239107
- GABRB3: green, (monoallelic; Epileptic encephalopathy, early infantile, 43, MIM# 617113) PMID:23934111 PMID:27476654
- SELENOI: green, (biallelic; Spastic paraplegia 81, autosomal recessive, MIM# 618768) PMID:28052917 PMID:39806532
- SLC31A1: green, (biallelic; Neurodegeneration and seizures due to copper transport defect, MIM# 620306) PMID:36562171
- RHEB (Ras homolog, mTORC1 binding): green, (other; Neurodevelopmental disorder MONDO:0700092, RHEB-related; Intellectual disability) PMID:31337748 PMID:29051493
- PLPBP: green, (biallelic; Epilepsy, early-onset, vitamin B6-dependent, MIM# 617290) PMID:27912044 PMID:31741821
- YIPF5: green, (biallelic; Microcephaly, epilepsy, and diabetes syndrome 2 , MIM#619278) PMID:33164986
- HAX1: green, (biallelic; Neutropaenia, severe congenital 3, autosomal recessive, MIM# 610738; Kostmann syndrome MONDO:0012548) PMID:17187068 PMID:18611981
- ARF3: green, (monoallelic; Neurodevelopmental disorder (MONDO:0700092), ARF3-related; Global developmental delay) PMID:34346499 PMID:36369169
- HNRNPK: amber, (monoallelic; Au-Kline syndrome MIM#616580) PMID:30998304 PMID:26173930
- GLUL: green, (both monoallelic and biallelic; Glutamine deficiency, congenital MIM#610015; Developmental and epileptic encephalopathy 116, MIM# 620806) PMID:16267323 PMID:21353613
- GRIN2D: green, (monoallelic; Epileptic encephalopathy, early infantile, 46, MIM# 617162; intellectual disability) PMID:27616483 PMID:30280376
- RAB39B: green, (x-linked; Intellectual developmental disorder, X-linked 72 MIM#300271; Waisman syndrome MIM#311510) PMID:4025396 PMID:11050621
- PIGV: green, (biallelic; Hyperphosphatasia with mental retardation syndrome 1, MIM# 239300, MONDO:0009398) PMID:20802478 PMID:22315194
- SRCAP: green, (monoallelic; Developmental delay, hypotonia, musculoskeletal defects, and behavioral abnormalities MIM#619595; Floating-Harbor syndrome MIM#136140) PMID:23193612 PMID:23621943
- TMEM106B: amber, (monoallelic; Leukodystrophy, hypomyelinating, 16 (MIM #617964)) PMID:29186371 PMID:29444210
- NDUFS8: green, (biallelic; Mitochondrial complex I deficiency, nuclear type 2 MIM#618222) PMID:23430795 PMID:9837812
- KDM4B (lysine demethylase 4B): green, (monoallelic; Intellectual developmental disorder, autosomal dominant 65, MIM# 619320; Global developmental delay, intellectual disability and neuroanatomical defects)
- ATP1A1: green, (monoallelic; Intellectual disability; seizures) PMID:30388404
- ADAM22: green, (biallelic; Developmental and epileptic encephalopathy 61 (MIM#617933)) PMID:27066583 PMID:30237576
- KIFBP: red, (biallelic; Goldberg-Shprintzen megacolon syndrome, MIM# 609460) PMID:28277559
- KPTN: green, (biallelic; Mental retardation, autosomal recessive 4, MIM#1615637) PMID:25847626 PMID:24239382
- MYT1L (myelin transcription factor 1 like): green, (monoallelic; Mental retardation, autosomal dominant 39, MIM# 616521) PMID:32065501
- PCDHGC4 (protocadherin gamma subfamily C, 4): green, (biallelic; Neurodevelopmental disorder with poor growth and skeletal anomalies, MIM# 619880) PMID:34244665
- IER3IP1: green, (biallelic; Microcephaly, epilepsy, and diabetes syndrome, MIM# 614231; Primary microcephaly-epilepsy-permanent neonatal diabetes syndrome, MONDO:0013647) PMID:21835305 PMID:22991235
- CAD: green, (biallelic; Epileptic encephalopathy, early infantile, 50, MIM#	616457) PMID:28007989 PMID:25678555
- CAMTA1: red, (monoallelic; Cerebellar dysfunction with variable cognitive and behavioral abnormalities MIM#614756)
- ABI2: amber, (monoallelic; Neurodevelopmental disorder, MONDO:0700092, ABI2-related) PMID:40475134
- VLDLR: amber, (biallelic; Cerebellar hypoplasia and mental retardation with or without quadrupedal locomotion 1, MIM#224050) PMID:16174313 PMID:18326629
- HDAC3: green, (monoallelic; Neurodevelopmental disorder, MONDO:0700092, HDAC3-related) PMID:39047730
- AGO3: red, (monoallelic; Intellectual disability) PMID:25271087
- C2orf69: green, (biallelic; Combined oxidative phosphorylation deficiency-53 (COXPD53), MIM#619423) PMID:34038740 PMID:33945503
- DAG1: red, (biallelic; Muscular dystrophy-dystroglycanopathy (congenital with brain and eye anomalies), type A, 9; Muscular dystrophy-dystroglycanopathy (limb-girdle), type C, 9, 6138) PMID:25934851
- KIF5C: green, (monoallelic; Cortical dysplasia, complex, with other brain malformations 2, MIM# 615282) PMID:23603762 PMID:23033978
- RBFOX3: amber, (monoallelic; Neurodevelopmental disorder (MONDO:0700092), RBFOX3-related) PMID:35951651 PMID:36117209
- SORCS2: red, (monoallelic; Neurodevelopmental disorder, MONDO:0700092, SORCS2-related) PMID:39810752
- ATG12: green, (biallelic; Neurodevelopmental disorder with seizures and cerebellar hypoplasia, MIM#621710) PMID:41895291
- ECHS1: green, (biallelic; Mitochondrial short-chain enoyl-CoA hydratase 1 deficiency, MIM# 616277) PMID:35098523
- DYNC1H1: green, (monoallelic; Cortical dysplasia, complex, with other brain malformations 13, MIM# 614563) PMID:21820100 PMID:32788638
- YWHAG: green, (monoallelic; Developmental and epileptic encephalopathy 56, (MIMI#617665)) PMID:33393734 PMID:33590706
- PEX5: green, (biallelic; Peroxisome biogenesis disorder 2A (Zellweger), MIM# 214110; Peroxisome biogenesis disorder 2B, MIM# 202370) PMID:7719337 PMID:26220973
- SLC22A5: red, (biallelic; Intractable epilepsy)
- QDPR: green, (biallelic; Hyperphenylalaninemia, BH4-deficient, C, MIM#261630) PMID:26006720
- SETBP1: green, (monoallelic; Schinzel-Giedion midface retraction syndrome, MIM# 269150; Intellectual disability, autosomal dominant 29, MIM# 616078) PMID:20436468 PMID:25217958
- COX10: amber, (biallelic; Mitochondrial complex IV deficiency, MIM#220110) PMID:10767350
- PHF6: green, (x-linked; Borjeson-Forssman-Lehmann syndrome	MIM#301900) PMID:32399860
- ALDH5A1: green, (biallelic; Succinic semialdehyde dehydrogenase deficiency, MIM# 271980) PMID:9683595 PMID:14635103
- RALA: green, (monoallelic; Hiatt-Neu-Cooper neurodevelopmental syndrome, MIM# 619311; Intellectual disability) PMID:30500825
- NR2F1: green, (monoallelic; Bosch-Boonstra-Schaaf optic atrophy syndrome, MIM# 615722) PMID:32275123
- SEC31A: green, (biallelic; Halperin-Birk syndrome, MIM# 	618651) PMID:30464055 PMID:40508110
- CUL4B: green, (x-linked; Mental retardation, X-linked, syndromic 15 (Cabezas type), 300354) PMID:22182342 PMID:17236139
- PRICKLE1: red, (both monoallelic and biallelic; Epilepsy, progressive myoclonic 1B, MIM# 612437) PMID:34597683 PMID:30564977
- NDUFV2: amber, (biallelic; Mitochondrial complex I deficiency, nuclear type 7 - MIM#618229) PMID:33811136 PMID:34405929
- DPYD: green, (biallelic; Dihydropyrimidine dehydrogenase deficiency, MIM# 274270) PMID:19296131 PMID:10071185
- CRH: red, (monoallelic; Epilepsy, MONDO:0005027)
- GTPBP3: green, (biallelic; Combined oxidative phosphorylation deficiency 23, MIM#616198) PMID:25434004
- KPNA7: red, (biallelic; Neurodevelopmental disorder (MONDO#0700092), KPNA7-related) PMID:24045845 PMID:32179771
- LETM1: green, (biallelic; Childhood-onset neurodegeneration with multisystem involvement due to mitochondrial dysfunction (CONDMIM), MIM#620089) PMID:36055214
- AQP4 (aquaporin 4): amber, (biallelic; Megalencephalic leukoencephalopathy with subcortical cysts 4, remitting MIM#620448)
- ECM1: green, (biallelic; Urbach-Wiethe disease, MIM# 247100) PMID:28434238
- TAF8: green, (biallelic; Neurodevelopmental disorder with severe motor impairment, absent language, cerebral hypomyelination, and brain atrophy, MIM# 619972) PMID:29648665 PMID:35759269
- GABRA4 (gamma-aminobutyric acid type A receptor subunit alpha4): green, (monoallelic; Neurodevelopmental disorder MONDO:0700092, GABRA4-related) PMID:35152403 PMID:35781801
- MAP2K2: green, (monoallelic; Cardiofaciocutaneous syndrome 4, MIM# 615280) PMID:20358587 PMID:16439621
- GFAP (glial fibrillary acidic protein): green, (monoallelic; Alexander disease, MIM#	203450) PMID:11138011 PMID:12034785
- KCNH1: green, (monoallelic; Temple-Baraitser syndrome, OMIM:611816 Zimmermann-Laband syndrome 1, OMIM:135500 Intellectual disability Encephalopathy without features of TBS/ZLS)
- PACS2: green, (monoallelic; Developmental and epileptic encephalopathy 66 - MIM#618067) PMID:29656858 PMID:34894068
- RORA: green, (monoallelic; Intellectual developmental disorder with or without epilepsy or cerebellar ataxia, MIM# 618060) PMID:29656859
- KCNJ11: green, (both monoallelic and biallelic; Diabetes mellitus, transient neonatal, 3 610582; Diabetes, permanent neonatal, with or without neurologic features 606176) PMID:18250167 PMID:11395395
- ZDHHC9: green, (x-linked; Mental retardation, X-linked syndromic, Raymond type, MIM#300799) PMID:26000327
- CASR: red, (monoallelic; Epilepsy, MONDO:0005027)
- KCTD7: green, (biallelic; Epilepsy, progressive myoclonic 3, with or without intracellular inclusions (MIM#611726), AR) PMID:33767931 PMID:33970744
- MEF2C: green, (monoallelic; Mental retardation, stereotypic movements, epilepsy, and/or cerebral malformations, MIM# 613443; MONDO:0013266) PMID:19876902 PMID:19471318
- ALG13: green, (x-linked; Congenital disorder of glycosylation, type Is (MIM# 300884)) PMID:23033978 PMID:23934111
- GABRD (gamma-aminobutyric acid type A receptor subunit delta): green, (monoallelic; Intellectual disability; Epilepsy) PMID:15115768 PMID:34633442
- MT-TG (mitochondrially encoded tRNA glycine): green, (mitochondrial; Mitochondrial disease (MONDO:0044970), MT-TG-related) PMID:8079988 PMID:9199564
- ATP5PO: green, (biallelic; Mitochondrial complex V (ATP synthase) deficiency, nuclear type 7, MIM# 620359) PMID:35621276 PMID:34954817
- CP: amber, (biallelic; Hemosiderosis, systemic, due to aceruloplasminemia	MIM#604290)
- UBTF: amber, (monoallelic; Neurodegeneration, childhood-onset, with brain atrophy MIM#617672)
- RNF13: green, (monoallelic; Epileptic encephalopathy, early infantile, 73, MIM#	618379) PMID:30595371
- KCNC2: green, (monoallelic; Developmental and epileptic encephalopathy 103, MIM# 619913) PMID:32392612 PMID:31972370
- SIK1: green, (monoallelic; Developmental and epileptic encephalopathy 30, MIM#616341; developmental and epileptic encephalopathy, MONDO#0100062) PMID:25839329 PMID:27966542
- EIF2B1: green, (both monoallelic and biallelic; Leukoencephalopathy with vanishing white matter MIM#603896; Neonatal diabetes mellitus, MONDO:0016391, EIF2B1-related) PMID:11835386 PMID:26285592
- PCDH12: green, (biallelic; Diencephalic-mesencephalic junction dysplasia syndrome 1, MIM# 251280) PMID:27164683 PMID:30178464
- PEX19: green, (biallelic; Peroxisome biogenesis disorder 12A (Zellweger) - MIM#614886) PMID:10051604 PMID:20683989
- CPLX1 (complexin 1): green, (biallelic; Epileptic encephalopathy, early infantile, 63, MIM#	617976) PMID:26539891 PMID:28422131
- ZDHHC15: red, (x-linked; Intellectual disability, X-linked 91, 300577) PMID:34345675 PMID:15915161
- RPH3A: green, (monoallelic; Neurodevelopmental disorder (MONDO#0700092), RPH3A-related) PMID:37403762 PMID:29441694
- ABHD16A: amber, (biallelic; Spastic paraplegia 86, autosomal recessive, MIM# 619735; seizures)
- PRDM8: red, (biallelic; ?Epilepsy, progressive myoclonic, 10 MIM#616640) PMID:35034233
- KIF5A: green, (monoallelic; Myoclonus, intractable, neonatal	MIM#617235) PMID:27414745 PMID:33681666
- DOLK: green, (biallelic; Congenital disorder of glycosylation type Im, 610768) PMID:23890587 PMID:28816422
- SUOX: green, (biallelic; Sulfite oxidase deficiency, MIM# 272300) PMID:9428520 PMID:15952210
- TMEM222 (transmembrane protein 222): green, (biallelic; Neurodevelopmental disorder with motor and speech delay and behavioural abnormalities, MIM# 619470; Motor delay) PMID:33824500
- NAPB: green, (biallelic; Developmental and epileptic encephalopathy 107 MIM#620033) PMID:26235277 PMID:28097321
- FGFR3: green, (monoallelic; Hypochondroplasia, MIM#146000) PMID:24630288 PMID:27485793
- ZRANB1: amber, (monoallelic; Neurodevelopmental disorder, MONDO:0700092, ZRANB1-related) PMID:38099646
- TUBGCP6: green, (biallelic; Microcephaly and chorioretinopathy, autosomal recessive, 1 - 251270; Epilepsy) PMID:22279524 PMID:33453472
- NDUFAF5: green, (biallelic; Mitochondrial complex I deficiency, nuclear type 3 MIM#618224) PMID:34797029
- NDUFA2 (NADH:ubiquinone oxidoreductase subunit A2): amber, (biallelic; Mitochondrial complex I deficiency, nuclear type 13 - MIM#618235; Leigh syndrome due to mitochondrial complex I deficiency, MIM#256000) PMID:28857146 PMID:32154054
- AP2M1: green, (monoallelic; Intellectual developmental disorder 60 with seizures, MIM#	618587) PMID:31104773
- ADCY5: red, (both monoallelic and biallelic; Dyskinesia with orofacial involvement MIM#606703) PMID:33564903
- CNOT9: green, (monoallelic; Neurodevelopmental disorder, MONDO:0700092)
- TSPYL1: green, (biallelic; Sudden infant death with dysgenesis of the testes syndrome - 608800; sudden infant death-dysgenesis of the testes syndrome MONDO:0012124) PMID:32885560 PMID:15273283
- ALG8: green, (biallelic; Congenital disorder of glycosylation, type Ih, MIM# 608104) PMID:26066342 PMID:35716054
- PLP1: green, (x-linked; Pelizaeus-Merzbacher Disease, MIM#312080) PMID:7512350 PMID:11071483
- FARS2: green, (biallelic; combined oxidative phosphorylation defect type 14 MONDO:0013986) PMID:30250868 PMID:30177229
- SECISBP2: green, (biallelic; Thyroid hormone metabolism, abnormal, 1, MIM# 609698) PMID:39315526
- GSK3B: amber, (monoallelic; Neurodevelopmental disorder, MONDO:0700092, GSK3B-related) PMID:39472663
- LYST: amber, (biallelic; Chediak-Higashi syndrome, MIM#214500) PMID:10450360
- SZT2: green, (biallelic; Developmental and epileptic encephalopathy 18, OMIM #615476) PMID:23932106 PMID:30560016
- SPTBN1: green, (monoallelic; Developmental delay, impaired speech, and behavioural abnormalities, MIM# 619475)
- KIF4A: amber, (x-linked; Intellectual developmental disorder, X-linked 100 MIM#300923) PMID:24812067 PMID:34346154
- AIMP1: green, (biallelic; Leukodystrophy, hypomyelinating, 3, MIM# 260600) PMID:21092922 PMID:24958424
- PDCD10 (programmed cell death 10): green, (monoallelic; Cerebral cavernous malformations-3 MIM#603285) PMID:25354366 PMID:26246098
- CLN5: green, (biallelic; Ceroid lipofuscinosis, neuronal, 5, MIM#	256731) PMID:32983231 PMID:15728307
- ALDH4A1: green, (biallelic; Hyperprolinaemia, type II, MIM#239510)
- RARS2 (arginyl-tRNA synthetase 2, mitochondrial): green, (biallelic; Pontocerebellar hypoplasia, type 6 MIM#611523) PMID:31536827
- CNNM2: green, (both monoallelic and biallelic (but biallelic mutations cause a more severe disease form); Hypomagnesemia 6, renal MIM#613882; Hypomagnesemia, seizures, and mental retardation MIM#616418) PMID:34604137 PMID:35170241
- POMGNT2: amber, (biallelic; Muscular dystrophy-dystroglycanopathy (congenital with brain and eye anomalies), type A, 8 MIM#614830)
- KMT2A: green, (monoallelic; Wiedemann-Steiner syndrome, MONDO:0011518) PMID:37075569 PMID:35617449
- GRIN2B: green, (monoallelic; GRIN2B-related complex neurodevelopmental disorder MONDO:0700350; Developmental and epileptic encephalopathy 27 MIM#616139) PMID:28377535
- SERPINI1 (serpin family I member 1): green, (monoallelic; Encephalopathy, familial, with neuroserpin inclusion bodies MIM#604218) PMID:28631894 PMID:25401298
- CACNA2D2: green, (biallelic; Cerebellar atrophy with seizures and variable developmental delay MIM#618501) PMID:23339110 PMID:24358150
- MECP2: green, (x-linked; Rett syndrome, MIM# 312750; Intellectual developmental disorder, X-linked, syndromic 13, MIM# 300055) PMID:32469049
- TBL1XR1: green, (monoallelic; Intellectual disability, autosomal dominant 41, MIM# 616944; Pierpont syndrome, MIM# 602342) PMID:26769062 PMID:30365874
- SPOUT1: green, (biallelic; Neurodevelopmental disorder with poor growth, seizures, and brain abnormalities, MIM# 621154) PMID:39962046
- TSFM: green, (biallelic; Combined oxidative phosphorylation deficiency 3, MIM#610505)
- NDUFAF8: amber, (biallelic; Mitochondrial complex I deficiency, nuclear type 34, MIM#618776; Leigh Syndrome MONDO:0009723)
- BCAS3: green, (biallelic; Hengel-Maroofian-Schols syndrome, MIM# 619641) PMID:34022130
- HERC2: green, (biallelic; Mental retardation, autosomal recessive 38 (MIM 615516)) PMID:23065719 PMID:23243086
